# glycine import across plasma membrane

Organism: Xenopus tropicalis
Source: Gene Ontology annotations
Aspect: biological process
Evidence codes: IBA biological aspect of ancestor

The directed movement of glycine from outside of a cell, across the plasma membrane and into the cytosol.

Genes annotated directly: involved in, IBA (7):
- slc6a20 (solute carrier family 6 (proline IMINO transporter), member 20)
- slc6a7l (solute carrier family 6 member 7 like)
- slc6a9 (solute carrier family 6 member 9)
- slc6a5 (solute carrier family 6 member 5)
- slc6a7 (solute carrier family 6 member 7)
- slc6a14.2 (solute carrier family 6 member 14, gene 2)
- slc6a14 (solute carrier family 6 member 14, gene 1)

Identifier: GO:1903804
Synonyms: glycine import into cell
Parent terms: is a glycine transport; is a amino acid import across plasma membrane; is a carboxylic acid transmembrane transport
